GO term: actin polymerization or depolymerization
Species: Bos taurus
Database: Gene Ontology annotations
Description: Assembly or disassembly of actin filaments by the addition or removal of actin monomers from a filament.
Identifier: GO:0008154
Parent terms: is a actin filament organization
Child terms with annotated genes: actin filament polymerization (18); actin filament depolymerization (10)
Aspect: biological process
Evidence codes: IBA biological aspect of ancestor; IEA electronic annotation; ISS sequence or structural similarity

Genes annotated directly (2):
- VASP (vasodilator stimulated phosphoprotein): involved in, IEA
- GHRL (ghrelin and obestatin prepropeptide): involved in, ISS

Genes annotated directly: involved in, IBA (7):
- CAPG (capping actin protein, gelsolin like)
- AVIL (advillin)
- GSN (gelsolin)
- SVIL (supervillin)
- VIL1 (villin 1)
- VILL (villin like)
- SCIN (scinderin)

Further genes annotated to more specific terms (24):
MICAL3, TWF1, WDR1, DSTN, DIAPH3, WASL, CFL1, WASHC3, DIAPH1, AIF1, CFL2, TTC17, ANG, MSRB1, CATIP, COBL, ARPC4, MICAL1, WAS, MICAL2, CORO7, ARPC2, DIAPH2, FHDC1
